MRPL2 (Homo sapiens): relations recorded in curated interaction databases

MRPL2 interacts with AAK1 (IntAct/BioGRID) [PMID 32707033]; ACAD9 (BioGRID) [PMID 32877691]; APOBEC3D (BioGRID) [PMID 33961781]; ATAD3A (IntAct) [PMID 22453275]; AUH (BioGRID) [PMID 32877691]; AURKAIP1 (IntAct) [PMID 32737313]; C1QBP (BioGRID) [PMID 32877691]; CCDC90B (BioGRID) [PMID 32877691]; CDC7 (IntAct/BioGRID) [PMID 32707033]; CHCHD1 (IntAct) [PMID 32737313]; CLK2 (BioGRID) [PMID 34133714]; CMTM4 (IntAct/BioGRID) [PMID 21988832]; CS (BioGRID) [PMID 32877691]; CUL3 (BioGRID) [PMID 21145461]; CYLD (BioGRID) [PMID 27591049]; DAP3 (IntAct/BioGRID) [PMID 32737313, 33961781]; DDX21 (BioGRID) [PMID 33961781]; DDX28 (BioGRID) [PMID 22939629, 32877691, 33961781]; DDX54 (BioGRID) [PMID 33961781]; DKC1 (BioGRID) [PMID 33961781]; DLST (IntAct/BioGRID) [PMID 29128334]; DOCK8 (IntAct/BioGRID) [PMID 32203420]; EIF3C (BioGRID) [PMID 22939629]; ESR2 (BioGRID) [PMID 29509190]; EXOSC8 (BioGRID) [PMID 34133714].
MRPL2 interacts with EZH2 (IntAct/BioGRID) [PMID 26496610]; FAHD1 (BioGRID) [PMID 33961781]; FASTKD2 (BioGRID) [PMID 33961781]; FRK (IntAct/BioGRID) [PMID 32707033]; FTL (BioGRID) [PMID 33961781]; FTSJ3 (BioGRID) [PMID 33961781]; FUBP1 (BioGRID) [PMID 22939629]; GADD45GIP1 (IntAct/BioGRID) [PMID 25278503, 28892042, 32737313, 33961781]; GATD3 (BioGRID) [PMID 32877691]; GFM1 (IntAct/BioGRID) [PMID 32737313, 32877691]; GFM2 (BioGRID) [PMID 26344197]; GRSF1 (BioGRID) [PMID 23473034]; GTPBP10 (BioGRID) [PMID 33961781]; GTPBP4 (BioGRID) [PMID 26344197]; H1-7 (BioGRID) [PMID 33961781]; HINT2 (BioGRID) [PMID 32877691]; HNF4A (BIND) [PMID 14988562]; HNRNPU (BioGRID) [PMID 33961781]; HP1BP3 (BioGRID) [PMID 33961781]; HSCB (BioGRID) [PMID 33957083]; JUN (IntAct) [PMID 25609649]; KIF14 (BioGRID) [PMID 31586073]; KLF12 (IntAct/BioGRID) [PMID 35140242]; KLHL3 (BioGRID) [PMID 33961781]; KRR1 (BioGRID) [PMID 33961781].
MRPL2 interacts with LARP7 (BioGRID) [PMID 29845934, 33961781]; LIN28A (BioGRID) [PMID 33961781]; LRPPRC (BioGRID) [PMID 32877691]; LRRK2 (IntAct/BioGRID) [PMID 31046837]; LTN1 (BioGRID) [PMID 29540532]; MALSU1 (IntAct/BioGRID) [PMID 28892042, 33961781]; MAPK8 (IntAct/BioGRID) [PMID 32707033]; MAST1 (IntAct/BioGRID) [PMID 32707033]; MASTL (IntAct/BioGRID) [PMID 26496610]; MDH2 (BioGRID) [PMID 32877691]; MEPCE (BioGRID) [PMID 29845934]; METTL15 (BioGRID) [PMID 32877691]; METTL17 (BioGRID) [PMID 32877691]; MGST3 (IntAct) [PMID 29568061]; MIEF1 (IntAct) [PMID 28892042]; MOV10 (BioGRID) [PMID 33961781]; MRM1 (BioGRID) [PMID 29568061]; MRM3 (BioGRID) [PMID 33961781]; MRPL1 (IntAct/BioGRID) [PMID 26496610, 33961781]; MRPL10 (IntAct/BioGRID) [PMID 25278503, 28514442, 28892042, 32737313, 33961781]; MRPL11 (IntAct/BioGRID) [PMID 22939629, 25278503, 28892042, 32737313, 32877691, 33961781]; MRPL12 (IntAct/BioGRID) [PMID 32737313, 33961781]; MRPL13 (IntAct/BioGRID) [PMID 22939629, 25278503, 26344197, 28892042, 32737313, 33961781]; MRPL14 (IntAct/BioGRID) [PMID 22939629, 25278503, 28892042, 32737313, 33961781]; MRPL15 (IntAct/BioGRID) [PMID 25278503, 28892042, 32737313, 33961781].
MRPL2 interacts with MRPL16 (IntAct/BioGRID) [PMID 22939629, 25278503, 28892042, 32737313, 33961781]; MRPL17 (IntAct/BioGRID) [PMID 25278503, 26344197, 28892042, 32737313, 33961781]; MRPL18 (IntAct/BioGRID) [PMID 25278503, 26344197, 28892042, 33961781]; MRPL19 (IntAct/BioGRID) [PMID 25278503, 28892042, 32737313, 33961781]; MRPL20 (IntAct/BioGRID) [PMID 25278503, 28892042, 32737313, 33961781]; MRPL21 (IntAct/BioGRID) [PMID 25278503, 28892042, 32737313, 33961781]; MRPL22 (IntAct/BioGRID) [PMID 25278503, 26344197, 28892042, 33961781]; MRPL23 (IntAct/BioGRID) [PMID 22939629, 25278503, 28892042, 32737313, 33961781]; MRPL24 (IntAct/BioGRID) [PMID 22939629, 25278503, 26344197, 28892042, 32737313, 33961781]; MRPL27 (IntAct/BioGRID) [PMID 25278503, 28892042, 32737313, 33961781]; MRPL28 (IntAct/BioGRID) [PMID 25278503, 26186194, 28514442, 28892042, 32737313, 33961781]; MRPL3 (IntAct/BioGRID) [PMID 25278503, 28892042, 32737313, 33961781]; MRPL30 (IntAct/BioGRID) [PMID 25278503, 28892042, 32737313, 33961781]; MRPL32 (IntAct/BioGRID) [PMID 25278503, 26344197, 28892042, 32737313, 33961781]; MRPL33 (IntAct/BioGRID) [PMID 25278503, 28892042, 32737313, 33961781]; MRPL34 (IntAct/BioGRID) [PMID 25278503, 28892042, 32737313, 33961781]; MRPL35 (IntAct/BioGRID) [PMID 25278503, 28514442, 28892042, 32737313, 33961781]; MRPL36 (IntAct) [PMID 25278503, 28892042, 32737313]; MRPL37 (IntAct/BioGRID) [PMID 22939629, 25278503, 26186194, 28892042, 32737313, 33961781]; MRPL38 (IntAct/BioGRID) [PMID 25278503, 28892042, 32737313, 33961781]; MRPL39 (IntAct/BioGRID) [PMID 25278503, 26186194, 26344197, 28514442, 28892042, 32737313 and 1 more]; MRPL4 (IntAct/BioGRID) [PMID 22939629, 25278503, 26186194, 28514442, 28892042, 32737313 and 1 more]; MRPL40 (IntAct/BioGRID) [PMID 22939629, 25278503, 28892042, 32737313, 33961781]; MRPL41 (IntAct/BioGRID) [PMID 25278503, 28892042, 32737313, 33961781]; MRPL42 (IntAct/BioGRID) [PMID 25278503, 28514442, 28892042, 32737313, 33961781].
MRPL2 interacts with MRPL43 (IntAct/BioGRID) [PMID 25278503, 28892042, 32737313, 33961781]; MRPL44 (IntAct/BioGRID) [PMID 25278503, 28892042, 32737313, 33961781]; MRPL45 (IntAct/BioGRID) [PMID 25278503, 28892042, 32737313, 33961781]; MRPL46 (IntAct/BioGRID) [PMID 25278503, 28892042, 32737313, 33961781]; MRPL47 (IntAct/BioGRID) [PMID 25278503, 26186194, 26344197, 28514442, 28892042, 32737313 and 1 more]; MRPL48 (IntAct/BioGRID) [PMID 25278503, 28892042, 32737313, 33961781]; MRPL49 (IntAct/BioGRID) [PMID 25278503, 28892042, 32737313, 33961781]; MRPL50 (IntAct/BioGRID) [PMID 25278503, 26496610, 28514442, 28892042, 32737313, 33961781]; MRPL51 (IntAct/BioGRID) [PMID 25278503, 28892042, 32737313, 33961781]; MRPL52 (IntAct/BioGRID) [PMID 25278503, 28892042, 33961781]; MRPL53 (IntAct/BioGRID) [PMID 25278503, 28892042, 32737313, 33961781]; MRPL54 (IntAct/BioGRID) [PMID 28892042, 32737313, 33961781]; MRPL55 (IntAct/BioGRID) [PMID 28892042, 32737313, 33961781]; MRPL57 (IntAct/BioGRID) [PMID 25278503, 28892042, 32737313, 33961781]; MRPL58 (IntAct/BioGRID) [PMID 20186120, 25278503, 28892042, 32737313, 32877691, 33961781]; MRPL9 (IntAct/BioGRID) [PMID 22939629, 25278503, 26344197, 26496610, 28892042, 32737313 and 1 more]; MRPS10 (IntAct/BioGRID) [PMID 32737313, 33961781]; MRPS11 (IntAct/BioGRID) [PMID 32737313, 33961781]; MRPS12 (IntAct/BioGRID) [PMID 32737313, 32877691]; MRPS14 (IntAct) [PMID 32737313]; MRPS15 (IntAct) [PMID 32737313]; MRPS16 (IntAct/BioGRID) [PMID 32737313, 33961781]; MRPS17 (IntAct/BioGRID) [PMID 32737313, 33961781]; MRPS18A (IntAct/BioGRID) [PMID 25278503, 28892042, 32737313, 33961781]; MRPS18B (IntAct) [PMID 32737313].
MRPL2 interacts with MRPS18C (IntAct/BioGRID) [PMID 32737313, 33961781]; MRPS2 (IntAct/BioGRID) [PMID 32737313, 33961781]; MRPS21 (IntAct/BioGRID) [PMID 32737313, 33961781]; MRPS22 (IntAct/BioGRID) [PMID 32737313, 33961781]; MRPS23 (IntAct) [PMID 32737313]; MRPS24 (IntAct/BioGRID) [PMID 32737313, 33961781]; MRPS25 (IntAct/BioGRID) [PMID 32737313, 33961781]; MRPS26 (IntAct/BioGRID) [PMID 32737313, 33961781]; MRPS27 (IntAct/BioGRID) [PMID 32737313, 33961781]; MRPS28 (IntAct) [PMID 32737313]; MRPS30 (IntAct/BioGRID) [PMID 25278503, 26186194, 28514442, 28892042, 32737313, 33961781]; MRPS31 (IntAct/BioGRID) [PMID 32737313, 33961781]; MRPS33 (IntAct/BioGRID) [PMID 32737313, 33961781]; MRPS34 (IntAct/BioGRID) [PMID 32737313, 33961781]; MRPS35 (IntAct/BioGRID) [PMID 32737313, 33961781]; MRPS5 (IntAct/BioGRID) [PMID 32737313, 33961781]; MRPS6 (IntAct) [PMID 32737313]; MRPS7 (IntAct/BioGRID) [PMID 26344197, 32737313, 33961781]; MRPS9 (IntAct/BioGRID) [PMID 32737313, 33961781]; MRRF (BioGRID) [PMID 32877691]; MSI1 (BioGRID) [PMID 33961781]; MT-CO1 (BioGRID) [PMID 33961781]; MT-ND5 (BioGRID) [PMID 33961781]; MTERF3 (BioGRID) [PMID 32877691, 33961781]; MTG1 (BioGRID) [PMID 32877691].
MRPL2 interacts with MTG2 (BioGRID) [PMID 32877691]; MTIF3 (BioGRID) [PMID 32877691]; MTNAP1 (BioGRID) [PMID 32877691]; MTRES1 (BioGRID) [PMID 27499296, 32877691]; MTRF1 (BioGRID) [PMID 32877691]; MTRF1L (BioGRID) [PMID 32877691]; MTRFR (BioGRID) [PMID 32877691]; MYC (BioGRID) [PMID 35013218]; MYCN (BioGRID) [PMID 35013218]; NDUFAB1 (IntAct/BioGRID) [PMID 28892042, 33961781]; NFX1 (BioGRID) [PMID 31059266]; NGRN (BioGRID) [PMID 32877691, 33961781]; NSA2 (BioGRID) [PMID 33961781]; OXA1L (BioGRID) [PMID 33961781]; PDHA1 (IntAct/BioGRID) [PMID 29128334]; PHB2 (BioGRID) [PMID 26344197]; PIPSL (BioGRID) [PMID 33961781]; PMPCA (BioGRID) [PMID 32877691]; PMPCB (BioGRID) [PMID 32877691]; POLR3A (BioGRID) [PMID 26344197]; PPP1R9A (BioGRID) [PMID 33961781]; PRKCI (IntAct/BioGRID) [PMID 31980649]; PRKN (BioGRID) [PMID 35256949]; PTCD1 (BioGRID) [PMID 33961781]; PTCD3 (IntAct/BioGRID) [PMID 32737313, 33961781].
MRPL2 interacts with RAB5A (IntAct/BioGRID) [PMID 31980649]; RASA1 (IntAct/BioGRID) [PMID 31980649]; RBM19 (BioGRID) [PMID 33961781]; RBM45 (BioGRID) [PMID 33961781]; RBMS2 (BioGRID) [PMID 33961781]; RBMS3 (BioGRID) [PMID 33961781]; RCC1L (BioGRID) [PMID 33961781]; RECQL4 (BioGRID) [PMID 29229926]; RHOG (BioGRID) [PMID 31871319]; RIPK2 (IntAct/BioGRID) [PMID 32707033]; RPL10 (BioGRID) [PMID 33961781]; RPL13A (BioGRID) [PMID 33961781]; RPL17 (BioGRID) [PMID 33961781]; RPL19 (BioGRID) [PMID 33961781]; RPL23A (BioGRID) [PMID 33961781]; RPL26 (BioGRID) [PMID 33961781]; RPL26L1 (BioGRID) [PMID 33961781]; RPL27A (BioGRID) [PMID 33961781]; RPL35 (BioGRID) [PMID 33961781]; RPL37 (BioGRID) [PMID 33961781]; RPS10 (BioGRID) [PMID 33961781]; RPS15 (BioGRID) [PMID 22939629, 33961781]; RPS18 (BioGRID) [PMID 22939629]; RPS3A (BioGRID) [PMID 33961781]; RPS4Y2 (BioGRID) [PMID 33961781].
MRPL2 interacts with RPS8 (IntAct/BioGRID) [PMID 26186194, 28514442, 33961781]; RPS9 (BioGRID) [PMID 33961781]; RPUSD3 (BioGRID) [PMID 33961781]; RPUSD4 (BioGRID) [PMID 32877691]; SLC25A3 (BioGRID) [PMID 22939629]; SMURF2 (IntAct) [PMID 18157088]; SNRNP70 (BioGRID) [PMID 29802200]; SOX2 (BioGRID) [PMID 34732716]; SRSF12 (BioGRID) [PMID 33961781]; SRSF3 (BioGRID) [PMID 33961781]; SUPV3L1 (BioGRID) [PMID 33961781]; TACO1 (BioGRID) [PMID 32877691]; TBRG4 (BioGRID) [PMID 32877691]; TFB1M (BioGRID) [PMID 33961781]; TMEM70 (BioGRID) [PMID 32877691]; TRIM63 (IntAct) [PMID 18157088]; TRIM67 (BioGRID) [PMID 36215168]; TRMT61B (IntAct/BioGRID) [PMID 29568061]; TRUB2 (BioGRID) [PMID 32877691, 33961781]; TSFM (BioGRID) [PMID 32877691]; TSR1 (BioGRID) [PMID 26344197]; TUBA1C (BioGRID) [PMID 26344197]; TUFM (BioGRID) [PMID 22939629, 26344197, 32877691]; VWA8 (BioGRID) [PMID 32877691]; YARS2 (BioGRID) [PMID 33961781].
MRPL2 interacts with YBX1 (IntAct/BioGRID) [PMID 22118625, 33961781]; YBX2 (BioGRID) [PMID 33961781]; YBX3 (BioGRID) [PMID 33961781]; ZC3HAV1 (BioGRID) [PMID 33961781]; ZCRB1 (BioGRID) [PMID 33961781]; ZNF326 (BioGRID) [PMID 33961781]; ZRANB1 (BioGRID) [PMID 35944360].
MRPL2 is in a complex with DAP3 (CORUM) [PMID 14681386]; GADD45GIP1 (IntAct) [PMID 14681455, 25838379, 26789594, 27023846]; KGD4 (CORUM) [PMID 14681386]; LACTB (CORUM) [PMID 14681386]; MRPL1 (IntAct/CORUM) [PMID 14681386, 14681455, 25838379, 26789594, 27023846]; MRPL10 (IntAct/CORUM) [PMID 14681386, 14681455, 25838379, 26789594, 27023846]; MRPL11 (IntAct/CORUM) [PMID 14681386, 14681455, 25838379, 26789594, 27023846]; MRPL12 (IntAct/CORUM) [PMID 14681386, 14681455, 25838379, 26789594, 27023846]; MRPL13 (IntAct/CORUM) [PMID 14681386, 14681455, 25838379, 26789594, 27023846]; MRPL14 (IntAct/CORUM) [PMID 14681386, 14681455, 25838379, 26789594, 27023846]; MRPL15 (IntAct/CORUM) [PMID 14681386, 14681455, 25838379, 26789594, 27023846]; MRPL16 (IntAct/CORUM) [PMID 14681386, 14681455, 25838379, 26789594, 27023846]; MRPL17 (IntAct/CORUM) [PMID 14681386, 14681455, 25838379, 26789594, 27023846]; MRPL18 (IntAct/CORUM) [PMID 14681386, 14681455, 25838379, 26789594, 27023846]; MRPL19 (IntAct/CORUM) [PMID 14681386, 14681455, 25838379, 26789594, 27023846]; MRPL20 (IntAct/CORUM) [PMID 14681386, 14681455, 25838379, 26789594, 27023846]; MRPL21 (IntAct/CORUM) [PMID 14681386, 14681455, 25838379, 26789594, 27023846]; MRPL22 (IntAct/CORUM) [PMID 14681386, 14681455, 25838379, 26789594, 27023846]; MRPL23 (IntAct/CORUM) [PMID 14681386, 14681455, 25838379, 26789594, 27023846]; MRPL24 (IntAct/CORUM) [PMID 14681386, 14681455, 25838379, 26789594, 27023846]; MRPL27 (IntAct/CORUM) [PMID 14681386, 14681455, 25838379, 26789594, 27023846]; MRPL28 (IntAct/CORUM) [PMID 14681386, 14681455, 25838379, 26789594, 27023846]; MRPL3 (IntAct/CORUM) [PMID 14681386, 14681455, 25838379, 26789594, 27023846]; MRPL30 (IntAct/CORUM) [PMID 14681386, 14681455, 25838379, 26789594, 27023846]; MRPL32 (IntAct/CORUM) [PMID 14681386, 14681455, 25838379, 26789594, 27023846].
MRPL2 is in a complex with MRPL33 (IntAct/CORUM) [PMID 14681386, 14681455, 25838379, 26789594, 27023846]; MRPL34 (IntAct/CORUM) [PMID 14681386, 14681455, 25838379, 26789594, 27023846]; MRPL35 (IntAct/CORUM) [PMID 14681386, 14681455, 25838379, 26789594, 27023846]; MRPL36 (IntAct/CORUM) [PMID 14681386, 14681455, 25838379, 26789594, 27023846]; MRPL37 (IntAct/CORUM) [PMID 14681386, 14681455, 25838379, 26789594, 27023846]; MRPL38 (IntAct/CORUM) [PMID 14681386, 14681455, 25838379, 26789594, 27023846]; MRPL39 (IntAct/CORUM) [PMID 14681386, 14681455, 25838379, 26789594, 27023846]; MRPL4 (IntAct/CORUM) [PMID 14681386, 14681455, 25838379, 26789594, 27023846]; MRPL40 (IntAct/CORUM) [PMID 14681386, 14681455, 25838379, 26789594, 27023846]; MRPL41 (IntAct/CORUM) [PMID 14681386, 14681455, 25838379, 26789594, 27023846]; MRPL42 (IntAct/CORUM) [PMID 14681386, 14681455, 25838379, 26789594, 27023846]; MRPL43 (IntAct/CORUM) [PMID 14681386, 14681455, 25838379, 26789594, 27023846]; MRPL44 (IntAct/CORUM) [PMID 14681386, 14681455, 25838379, 26789594, 27023846]; MRPL45 (IntAct/CORUM) [PMID 14681386, 14681455, 25838379, 26789594, 27023846]; MRPL46 (IntAct/CORUM) [PMID 14681386, 14681455, 25838379, 26789594, 27023846]; MRPL47 (IntAct/CORUM) [PMID 14681386, 14681455, 25838379, 26789594, 27023846]; MRPL48 (IntAct/CORUM) [PMID 14681386, 14681455, 25838379, 26789594, 27023846]; MRPL49 (IntAct/CORUM) [PMID 14681386, 14681455, 25838379, 26789594, 27023846]; MRPL50 (IntAct/CORUM) [PMID 14681386, 14681455, 25838379, 26789594, 27023846]; MRPL51 (IntAct/CORUM) [PMID 14681386, 14681455, 25838379, 26789594, 27023846]; MRPL52 (IntAct/CORUM) [PMID 14681386, 14681455, 25838379, 26789594, 27023846]; MRPL53 (IntAct/CORUM) [PMID 14681386, 14681455, 25838379, 26789594, 27023846]; MRPL54 (IntAct/CORUM) [PMID 14681386, 14681455, 25838379, 26789594, 27023846]; MRPL55 (IntAct/CORUM) [PMID 14681386, 14681455, 25838379, 26789594, 27023846]; MRPL57 (IntAct) [PMID 14681455, 25838379, 26789594, 27023846].
MRPL2 is in a complex with MRPL58 (IntAct) [PMID 14681455, 25838379, 26789594, 27023846]; MRPL9 (IntAct/CORUM) [PMID 14681386, 14681455, 25838379, 26789594, 27023846]; MRPS10 (CORUM) [PMID 14681386]; MRPS11 (CORUM) [PMID 14681386]; MRPS12 (CORUM) [PMID 14681386]; MRPS14 (CORUM) [PMID 14681386]; MRPS15 (CORUM) [PMID 14681386]; MRPS16 (CORUM) [PMID 14681386]; MRPS17 (CORUM) [PMID 14681386]; MRPS18A (IntAct/CORUM) [PMID 14681386, 14681455, 25838379, 26789594, 27023846]; MRPS18B (CORUM) [PMID 14681386]; MRPS18C (CORUM) [PMID 14681386]; MRPS2 (CORUM) [PMID 14681386]; MRPS21 (CORUM) [PMID 14681386]; MRPS22 (CORUM) [PMID 14681386]; MRPS23 (CORUM) [PMID 14681386]; MRPS24 (CORUM) [PMID 14681386]; MRPS25 (CORUM) [PMID 14681386]; MRPS26 (CORUM) [PMID 14681386]; MRPS27 (CORUM) [PMID 14681386]; MRPS28 (CORUM) [PMID 14681386]; MRPS30 (IntAct/CORUM) [PMID 14681386, 14681455, 25838379, 26789594, 27023846]; MRPS31 (CORUM) [PMID 14681386]; MRPS33 (CORUM) [PMID 14681386]; MRPS34 (CORUM) [PMID 14681386].
MRPL2 is in a complex with MRPS35 (CORUM) [PMID 14681386]; MRPS5 (CORUM) [PMID 14681386]; MRPS6 (CORUM) [PMID 14681386]; MRPS7 (CORUM) [PMID 14681386]; MRPS9 (CORUM) [PMID 14681386].